# 3-galactosyl-N-acetylglucosaminide 4-alpha-L-fucosyltransferase activity

Organism: Xenopus tropicalis
Source: Gene Ontology annotations
Aspect: molecular function
Evidence codes: IEA electronic annotation

Catalysis of the reaction: GDP-L-fucose + beta-D-galactosyl-(1,3)-N-acetyl-D-glucosaminyl-R = GDP + beta-D-galactosyl-(1,3)-[alpha-L-fucosyl-(1,4)]-N-acetyl-D-glucosaminyl-R.

Genes annotated directly (1):
- LOC100485897 (alpha-(1,3)-fucosyltransferase 6): enables, IEA

Identifier: GO:0017060
Parent terms: is a fucosyltransferase activity
